TRIOBP
Homo sapiens, Harmonizome dataset Pathway Commons Protein-Protein Interactions

TRIO and F-actin binding protein. This gene encodes a protein with an N-terminal pleckstrin homology domain and a C-terminal coiled-coil region. The protein interacts with trio, which is involved with neural tissue development and controlling actin cytoskeleton organization, cell motility and cell growth. The protein also associates with F-actin and stabilizes F-actin structures. Mutations in this gene have been associated with a form of autosomal recessive nonsyndromic deafness. Multiple alternatively spliced transcript variants that would encode different isoforms have been found for this gene, however some transcripts may be subject to nonsense-mediated decay (NMD). [provided by RefSeq, Nov 2008] (NCBI Entrez Gene Database, 11078)

Link: http://www.ncbi.nlm.nih.gov/gene/11078
Set type: interacting protein
Association: protein-protein associations from low-throughput or high-throughput protein-protein interaction data
Measurement: association by data aggregation

Genes (33):
- KNSTRN (kinetochore localized astrin (SPAG5) binding protein)
- BICD2 (BICD cargo adaptor 2)
- RGPD8 (RANBP2 like and GRIP domain containing 8)
- TOPBP1 (DNA topoisomerase II binding protein 1)
- IKBKG (inhibitor of nuclear factor kappa B kinase regulatory subunit gamma)
- RANGAP1 (Ran GTPase activating protein 1)
- RAI14 (retinoic acid induced 14)
- TERF1 (telomeric repeat binding factor 1)
- SLX4 (SLX4 structure-specific endonuclease subunit)
- WDCP (WD repeat and coiled coil containing)
- BORA (BORA aurora kinase A activator)
- SUMO1 (small ubiquitin like modifier 1)
- NEK2 (NIMA related kinase 2)
- PRRC1 (proline rich coiled-coil 1)
- HAUS8 (HAUS augmin like complex subunit 8)
- STXBP4 (syntaxin binding protein 4)
- GTF2H1 (general transcription factor IIH subunit 1)
- HAUS1 (HAUS augmin like complex subunit 1)
- ERCC6L (ERCC excision repair 6 like DNA helicase)
- NUP214 (nucleoporin 214)
- KIF24 (kinesin family member 24)
- UBC (ubiquitin C)
- SPAG5 (sperm associated antigen 5)
- NSUN2 (NOP2/Sun RNA methyltransferase 2)
- ELAVL1 (ELAV like RNA binding protein 1)
- RANBP2 (RAN binding protein 2)
- POLR1C (RNA polymerase I and III subunit C)
- VIM (vimentin)
- PLK1 (polo like kinase 1)
- HECTD3 (HECT domain E3 ubiquitin protein ligase 3)
- CEP97 (centrosomal protein 97)
- SPAG9 (sperm associated antigen 9)
- HAUS5 (HAUS augmin like complex subunit 5)
